Organism: Homo sapiens
Source: Harmonizome dataset GO Biological Process Annotations 2015
Set type: biological process

Genes (238):
ABL1, ABL2, ADA, ADAM17, ANXA1, APC, ATP7A, AZI2, B2M, BATF, BAX, BCL11A, BCL11B, BCL2, BCL3, BLK, BLM, BMP7, BRAF, BTN3A1, CADM1, CASP8, CBLB, CCL5, CCND3,
CD151, CD1C, CD2, CD209, CD276, CD28, CD3D, CD3E, CD3G, CD4, CD40LG, CD44, CD7, CD80, CD86, CD8A, CD8B, CDK6, CERCAM, CHD7, CHST4, CLEC4F, CLEC4M, CLEC7A, CRIP3,
CRTAM, CTNNB1, CTPS1, CXADR, CXCL12, CXCR4, DDOST, DLG1, DNAJA3, DOCK2, DOCK8, DPP4, EGR1, ELF4, EOMES, EZR, F2RL1, FADD, FERMT3, FKBP1A, FKBP1B, FOXP1, FOXP3, FUT7, FYN,
FZD5, FZD7, FZD8, GATA3, GCNT1, GFUS, GIMAP1, GLI3, GOLPH3, HLA-E, HSH2D, HSPD1, ICAM1, IFNA10, IFNA14, IFNA16, IFNA17, IFNA21, IFNA4, IFNA5, IFNA6, IFNA7, IFNA8, IFNAR1, IFNB1,
IFNE, IFNG, IFNK, IFNW1, IKZF1, IL12B, IL15, IL18R1, IL1B, IL2, IL23A, IL4, IL7R, INS, IRF1, IRF4, ITGA4, ITGA5, ITGAD, ITGAL, ITGAM, ITGB1, ITGB2, ITGB7, ITK,
JAG2, JAML, JMJD6, KIF13B, KIT, L1CAM, LAT, LCK, LCP1, LEF1, LEP, LIG4, LILRB1, MADCAM1, MAFB, MALT1, MICA, MICB, MPZL2, MSN, NCK1, NCK2, NCOR1, NCSTN, NEDD4,
NHEJ1, NKAP, NKX2-3, NLRC3, NT5E, OLR1, P2RX7, PATZ1, PAX1, PIK3CD, PIK3CG, PKNOX1, PODXL2, PPP3CA, PPP3CB, PREX1, PRKDC, PRLR, PSEN1, PSEN2, PSMB10, PTGER4, PTPN2, PTPN22, PTPRC,
RAB27A, RAC2, RAG1, RAG2, RC3H1, RC3H2, RELB, RHOH, RIPK2, RIPK3, ROCK1, RORA, RORC, RPL22, RPS6, RSAD2, RUNX2, S100A8, S100A9, SATB1, SELE, SELP, SELPLG, SEMA4A, SEMA4D,
SHH, SLA2, SLC11A1, SMAD3, SOX4, SP3, STAT5A, STAT5B, STK10, STOML2, STX11, SYK, TBX21, TCF3, TCF7, TGFB1, TNF, TNFRSF4, TNFSF14, TNFSF18, TNFSF4, TNFSF8, TNIP1, TP53, TREML2,
TXK, UMOD, VAV1, VCAM1, WAS, WNT1, WNT4, XRCC4, ZAP70, ZBTB1, ZBTB32, ZFP36L1, ZFP36L2

Gene list: leukocyte cell-cell adhesion
The attachment of a leukocyte to another cell via adhesion molecules. (Gene Ontology, GO_0007159)
Link: http://amigo.geneontology.org/amigo/term/GO:0007159
